regulation of cell communication by electrical coupling involved in cardiac conduction
Rattus norvegicus, Gene Ontology annotations

Any process that modulates the frequency, rate or extent of cell communication by electrical coupling involved in cardiac conduction.

Identifier: GO:1901844
Parent terms: is a regulation of cell communication by electrical coupling
Regulates: regulates cell communication by electrical coupling involved in cardiac conduction
Child terms with annotated genes: negative regulation of cell communication by electrical coupling involved in cardiac conduction (1); positive regulation of cell communication by electrical coupling involved in cardiac conduction (1)
Aspect: biological process
Evidence codes: IC inferred by curator; IEA electronic annotation; ISO sequence orthology

Genes annotated directly (5):
- Camk2d (calcium/calmodulin-dependent protein kinase II delta): involved in, IC PMID:12676813
- Calm1 (calmodulin 1): involved in, IEA; ISO
- Calm3 (calmodulin 3): involved in, IEA; ISO
- Irx3 (iroquois homeobox 3): acts upstream of, ISO
- Calm2 (calmodulin 2): involved in, IEA; ISO

Genes annotated directly: involved in, ISO (4):
- Cav1 (caveolin 1)
- Hrc (histidine rich calcium binding protein)
- Pde4d (phosphodiesterase 4D)
- Sri (sorcin)

Further genes annotated to more specific terms (2):
Gjd3 Trdn
